Organism: Homo sapiens
Source: Harmonizome dataset dbGAP Gene-Trait Associations
Set type: trait
Association: gene-trait associations curated from genetic association studies
Measurement: genetic association by data aggregation from genome-wide association and other genetic association studies

Genes (92):
- FUT9 (fucosyltransferase 9)
- BCAS3 (BCAS3 microtubule associated cell migration factor)
- CPS1 (carbamoyl-phosphate synthase 1)
- AFG2B (AAA ATPase AFG2B)
- FMNL2 (formin like 2)
- WDR72 (WD repeat domain 72)
- SHROOM3 (shroom family member 3)
- NPAS3 (neuronal PAS domain protein 3)
- SLC22A2 (solute carrier family 22 member 2)
- GRM7 (glutamate metabotropic receptor 7)
- SLC6A13 (solute carrier family 6 member 13)
- GATA3 (GATA binding protein 3)
- DCC (DCC netrin 1 receptor)
- WDR37 (WD repeat domain 37)
- KDM5C (lysine demethylase 5C)
- NCAM1 (neural cell adhesion molecule 1)
- ADGRG6 (adhesion G protein-coupled receptor G6)
- SYT14 (synaptotagmin 14)
- ZNRF3 (zinc and ring finger 3)
- SLC37A1 (solute carrier family 37 member 1)
- HSDL2 (hydroxysteroid dehydrogenase like 2)
- SLC14A2 (solute carrier family 14 member 2)
- ASAP1 (ArfGAP with SH3 domain, ankyrin repeat and PH domain 1)
- ANK3 (ankyrin 3)
- KIAA1958 (KIAA1958)
- DLGAP1 (DLG associated protein 1)
- ACSS3 (acyl-CoA synthetase short chain family member 3)
- PRKG1 (protein kinase cGMP-dependent 1)
- MYO16 (myosin XVI)
- SPATS2L (spermatogenesis associated serine rich 2 like)
- CCT2 (chaperonin containing TCP1 subunit 2)
- SPOCK1 (SPARC (osteonectin), cwcv and kazal like domains proteoglycan 1)
- ERC2 (ELKS/RAB6-interacting/CAST family member 2)
- EIF4G3 (eukaryotic translation initiation factor 4 gamma 3)
- GPLD1 (glycosylphosphatidylinositol specific phospholipase D1)
- PRR5L (proline rich 5 like)
- MROH3P (maestro heat like repeat family member 3, pseudogene)
- N4BP2L2 (NEDD4 binding protein 2 like 2)
- SMYD3 (SET and MYND domain containing 3)
- NAALADL2 (N-acetylated alpha-linked acidic dipeptidase like 2)
- HLA-DPB2 (major histocompatibility complex, class II, DP beta 2 (pseudogene))
- KCNH1 (potassium voltage-gated channel subfamily H member 1)
- NTNG2 (netrin G2)
- FHIT (fragile histidine triad diadenosine triphosphatase)
- ZDHHC20 (zDHHC palmitoyltransferase 20)
- ADAM10 (ADAM metallopeptidase domain 10)
- CACNA1C (calcium voltage-gated channel subunit alpha1 C)
- MXRA7 (matrix remodeling associated 7)
- GRM4 (glutamate metabotropic receptor 4)
- DNAH7 (dynein axonemal heavy chain 7)
- CDH6 (cadherin 6)
- SMYD2 (SET and MYND domain containing 2)
- NR5A2 (nuclear receptor subfamily 5 group A member 2)
- CNTN1 (contactin 1)
- RBFOX1 (RNA binding fox-1 homolog 1)
- COL11A2 (collagen type XI alpha 2 chain)
- RXRB (retinoid X receptor beta)
- SHANK2 (SH3 and multiple ankyrin repeat domains 2)
- MSRA (methionine sulfoxide reductase A)
- MRPL48 (mitochondrial ribosomal protein L48)
- CXCL13 (C-X-C motif chemokine ligand 13)
- PHACTR1 (phosphatase and actin regulator 1)
- EFCAB11 (EF-hand calcium binding domain 11)
- TRIM4 (tripartite motif containing 4)
- GABRB1 (gamma-aminobutyric acid type A receptor subunit beta1)
- RNF220 (ring finger protein 220)
- FAM107B (family with sequence similarity 107 member B)
- RYR3 (ryanodine receptor 3)
- STK3 (serine/threonine kinase 3)
- PTPRD (protein tyrosine phosphatase receptor type D)
- ATXN1 (ataxin 1)
- PRKCH (protein kinase C eta)
- FOXO3 (forkhead box O3)
- CELF2 (CUGBP Elav-like family member 2)
- ELAVL4 (ELAV like RNA binding protein 4)
- ESRRG (estrogen related receptor gamma)
- FRMD4A (FERM domain containing 4A)
- KIF21B (kinesin family member 21B)
- CA10 (carbonic anhydrase 10 (inactive))
- KIAA1549L (KIAA1549 like)
- SESN1 (sestrin 1)
- IL21R (interleukin 21 receptor)
- GOLGA1 (golgin A1)
- GRID2 (glutamate ionotropic receptor delta type subunit 2)
- IPO11 (importin 11)
- SH3GL2 (SH3 domain containing GRB2 like 2, endophilin A1)
- SAR1A (secretion associated Ras related GTPase 1A)
- TNRC6B (trinucleotide repeat containing adaptor 6B)
- PCDH9 (protocadherin 9)
- FAM217A (family with sequence similarity 217 member A)
- OPCML (opioid binding protein/cell adhesion molecule like)
- ISG20 (interferon stimulated exonuclease gene 20)

Set: Creatinine
